# gga-miR-1611

Organism: Gallus gallus
Source: miRDB v6.0
Method: targets predicted by MirTarget, scored from 50 to 100; a score above 80 is most likely real

Predicted targets, score 80 to 90 (22):
- ALDH9A1 (aldehyde dehydrogenase 9 family member A1)
- HNRNPU (heterogeneous nuclear ribonucleoprotein U)
- PTGS1 (prostaglandin-endoperoxide synthase 1 (prostaglandin G/H synthase and cyclooxygenase))
- UBE2O (ubiquitin conjugating enzyme E2 O)
- KCNN1 (potassium calcium-activated channel subfamily N member 1)
- SLC4A10 (solute carrier family 4 member 10)
- GDF10 (growth differentiation factor 10)
- POU4F3 (POU class 4 homeobox 3)
- MSL2 (MSL complex subunit 2)
- KCTD10 (potassium channel tetramerization domain containing 10)
- ASIC1 (acid sensing ion channel subunit 1)
- FAM129A (family with sequence similarity 129 member A)
- NRG1 (neuregulin 1)
- MTSS1L (MTSS1L, I-BAR domain containing)
- SARM1 (sterile alpha and TIR motif containing 1)
- DCLK1 (doublecortin like kinase 1)
- BACE1 (beta-secretase 1)
- GOLT1B (golgi transport 1B)
- SCG3 (secretogranin III)
- PNPLA1 (patatin like phospholipase domain containing 1)
- LDB2 (LIM domain binding 2)
- NPAS3 (neuronal PAS domain protein 3)

Predicted targets, score 90 to 100 (2):
- HIC2 (hypermethylated in cancer 2)
- TSHZ3 (teashirt zinc finger homeobox 3)

Transcript models since retired from RefSeq, score 80 or more (9):
- XM_015279208
- XM_015279211
- XM_015279212
- XM_015285733
- XM_015288706
- XM_015290307
- XM_015291781
- XM_015294530
- XM_415619
